Transcription factor: ZNF710 (zinc finger protein 710)
Species: Homo sapiens
Database: ChEA3 tissue library, innate immunity
Content: genes co-expressed with the factor in samples of this tissue

Co-expressed genes (300):
TOR4A, GNAI2, CSF1R, TSC22D4, APH1A, GMIP, MED25, PLIN3, SIPA1, EHBP1L1, SMARCD2, FURIN, EHD4, MAN2B1, CORO1B, ARRB2, DCAF15, NAGA, PTPA, SLC12A9, NECAP2, PLD2, GNA15, HPS6, PHETA2,
IL13RA1, KCNK13, AP1B1, MOGS, ADCY7, TNFRSF1A, APOBR, FMNL1, ABR, SH3BP1, AP2A1, RAB35, ZNF319, AGPAT3, TFE3, NDST2, MRTFA, ZBTB7B, FZD2, ZBTB22, MAP3K11, SNX33, AP2M1, SPR, NCKAP5L,
IMPDH1, DNM2, UNC93B1, RNPEP, CREBL2, CAMTA2, FHOD1, DPP9, RAB43, PPM1M, KIAA2013, RAB5C, MYO1C, GNB2, NUP62, KCTD17, NIBAN2, IQSEC2, WDR81, HDAC10, EMILIN2, VDR, HCK, C8orf82, PPP1R3D,
SREBF1, SPI1, GSN, CSNK1G2, CYTH4, EML3, ALDH16A1, SLC4A2, ATP13A1, CNOT11, PDE4A, CLEC4A, FLII, PPM1F, SLCO2B1, ATF6B, CHPF2, IL4R, LRP10, IKBKB, WIPF1, RXRA, C1QC, N4BP1, UNC13D,
RAB1B, KDM8, TMEM127, NAGPA, ESRRA, TSPAN15, WAS, RAB31, SIRPA, PGAP6, SLC39A1, TRAF7, PFN1, NELFB, TRAPPC14, SCARF1, RNF31, PIP4P1, PCNX3, AIFM1, PPP1R12C, LMO2, PNPLA6, STAT6, DAPK1,
GPSM3, UPF1, POLD1, QSOX1, ENGASE, LMF2, DBNDD2, VPS9D1, ZNF707, CTDSP1, PPP1R18, PRKCD, CARD9, ADPGK, C8orf58, ARRB1, HNMT, TTC7A, CAPN1, SUFU, ZDHHC5, MYO1F, GAS2L1, MAPKAPK3, P2RY6,
TRPC4AP, SLC43A2, CENPBD1P, SSH3, CPT2, RNASE6, IL10RA, PIEZO1, TGFBI, ARAP1, ADAM8, ARPC1B, RP11-805F19.4, CARD6, MVP, PLXND1, C3AR1, CERS2, ADAMTSL4, THEMIS2, CDIPT, SGPL1, CARM1, ARHGAP31, GASK1A,
USP19, ISY1-RAB43, RP11-136C24.3, ABCC3, CORO7, PRKACA, CMTM3, MKNK1, ITPRIPL2, TMEM106A, ANAPC2, MBOAT7, ARSB, HCLS1, PITPNA, SLC66A2, IRF5, TMEM102, PITPNM1, GRK2, RNPEPL1, CHTF8, RASSF4, ZBTB46, SIGLEC1,
FADD, PHETA1, RP11-468E2.1, RGL2, ARHGAP4, WDTC1, DSE, ZNF513, ENG, ZBTB47, INPPL1, SNX20, TMEM129, ADAM15, SLC35D2, KLF13, SLA, WWP2, POU5F1P3, DNAJC5, SLC49A4, MYPOP, DOK2, SEMA4A, SERTAD3,
KHNYN, FBXL6, TGFBR2, HOMEZ, PRSS36, WDR1, TRAPPC12, TSHZ3, SPINDOC, CAPZB, CYP2S1, IFNAR2, QPRT, ZNF467, TMEM259, SIGLEC10, SASH3, TMEM214, TBC1D2B, KCNQ1, ARHGAP18, ARHGEF11, DENND4B, DOCK2, CTTNBP2,
ABHD8, INO80E, MTCH1, DUSP22, VASH1, CHFR, RXRB, PNKD, SLC37A4, NISCH, PLCB2, RALY, GPR141, CTDSP2, CEBPA, TAL1, COQ8A, RASGRP3, SUMO3, ELF4, ZNF787, ZBTB45, ARHGAP45, IL17RC, PLCB3,
ANPEP, CANT1, ST3GAL2, ARPC4, PRPS1, ARHGAP10, CCDC71, DAP, FPR3, MYH9, RIPK3, EFHD2, SLC7A8, RTEL1, RHOG, PHRF1, PTAFR, SLC8B1, CDC42SE1, CUX1, CTDNEP1, TRIM28, ATF5, MILR1, IFFO1
